Organism: Drosophila melanogaster
Source: GTRD 18.06 (part 1 of 2)
Method: at least one ChIP-seq meta-cluster of the factor in the promoter, -1000 to +100 bp from the transcription start site

Bound genes (5320):
tRNA:Ile-TAT-1-2, CG15784, CG10365, CG18135, Hr39, Taf4, klu, lncRNA:CR45643, cn, Dph1, CG9643, HisRS, asRNA:CR45525, Sgt, mdu, Sytalpha, Blos3, CG3842, orb2, CG5326, Top1, CG16956, CG43658, sty, CG15601,
lncRNA:CR34044, dhd, fzr, lncRNA:CR44410, Rab2, CG17544, CG6293, Pep, Sara, Glut4EF, Doc1, Nhe3, CG4297, RpL23A, CG5758, Teh1, stck, CG8034, CG5885, Pka-R2, CG9304, CG1637, par-1, CG30156, RalGPS,
tRNA:Trp-CCA-2-5, Ccdc114, CG33543, Ipp, phtf, tRNA:Gly-GCC-1-3, Adk2, Aps, NetB, ms(3)K81, Golgin97, Su(Tpl), Sap130, l(2)10685, snoRNA:U3:9B, AGO1, lncRNA:CR43314, firl, AIMP1, CG8939, eEF1alpha1, CG11367, Vha16-1, CG7370, CG14760,
CG30020, CG1572, CG33640, MCTS1, Chi, RpS21, Nop60B, RpL36, crb, Ulp1, CG7120, Sulf1, primo-1, CG30046, asRNA:CR45132, Fatp1, Ten-m, CG1544, mir-4968, CG7789, CG12909, eEF2, rempA, tRNA:Leu-CAG-1-6, l(3)72Dn,
jdp, lncRNA:CR45117, Pms2, lncRNA:CR44605, Kcmf1, Smg5, lncRNA:CR44773, Sb, NFAT, Fbxl4, jim, nab, mir-2c, CG30398, FoxK, CG31337, Atg13, Ndc80, dar1, CG18549, CG9588, Bruce, asRNA:CR45827, Xrcc2, asRNA:CR45281,
Pde9, RpL30, Pcif1, mRpL22, RpS28b, mRpS22, EMC7, FBgn0036998, Echs1, CG13117, Nmdar1, c12.2, lncRNA:CR46075, vers, Rcd-1, fy, lncRNA:CR43250, Spt20, RanGAP, Liprin-beta, snoRNA:Psi28S-3305a, CG44001, Ankle2, Vsx2, CG31688,
vas, TyrRS-m, aop, snoRNA:Psi28S-2149, melt, HPS4, CG6299, Psc, lncRNA:CR43765, CG12219, CG12541, SdhB, Hs2st, Btk, mfas, CG3632, DnaJ-60, Su(H), alphaTub84B, asRNA:CR44509, CDase, corolla, Np, ND-B17, Ac13E,
Pde8, CG46321, CG5808, Npl4, Rpp20, ash2, Magi, oys, lncRNA:CR46336, VhaM9.7-b, ash1, Dab, yps, lncRNA:CR45793, lncRNA:CR44204, Swim, arm, Cerk, Alg2, LManI, put, shot, CG44774, Dph4, Hsp83,
Paics, Cln7, CG5921, CG18766, ERp60, kat80, CheB42c, CG10663, bou, lncRNA:CR45808, Polr1D, CG14324, lncRNA:CR44991, MtnA, Tbca, CG5800, bab2, Pde11, Dscam1, ena, Epp, rush, Dif, Hs6st, COX5A,
Doc3, NaCP60E, kek4, Scsalpha2, schlank, hpo, Tim8, CG7530, PolI, Ank2, fd96Ca, Atg1, Lip4, CCT7, futsch, CG8407, CG10864, Sf3a2, CG14984, lncRNA:CR44721, CG8004, CG3594, CG13085, abd-A, PolZ1,
CG31211, Kr, lncRNA:CR44971, RhoU, ebi, Sp1, aPKC, lncRNA:CR44444, chif, lncRNA:CR45737, asRNA:CR45016, Su(dx), CG4619, Pgant9, ergic53, CG13970, CG31125, CG5056, alpha-Catr, Chd64, TRAM, esn, Buffy, P5cr-2, CG1677,
Dgat2, crq, CG45088, ncd, Xrp1, Rpi, CG6180, Pof, CG12914, CR42875, ClpX, cni, lncRNA:CR45054, msk, lncRNA:CR31840, ERR, Ugt36D1, lncRNA:CR45700, Ptp10D, MESR6, Mrtf, CG34136, Asator, CG2225, Lrt,
snoRNA:Psi18S-1377b, CG4438, MTF-1, CG1092, tRNA:Asn-GTT-1-10, NimC4, lncRNA:CR46006, Ets97D, REPTOR, en, ecd, RabGGTb, nAChRbeta3, CG30496, Dic1, CG1620, Rsph1, PCNA, CG11127, snoRNA:Me28S-A2113, asRNA:CR43469, l(2)05287, CG6847, COX5B, ifc,
wit, lncRNA:CR46237, Spc25, RhoGEF64C, Sms, lncRNA:CR46009, Blos1, CG13887, TfAP-2, CG6695, St3, mlt, Ziz, tRNA:Leu-TAG-1-2, snRNP-U1-C, Tsp39D, CG42327, Rgl, Gk2, CG10038, trio, tRNA:Leu-CAG-1-3, e(y)3, CG46339, kuz,
knk, RpS17, bon, asRNA:bsAS, CheA56a, IP3K2, Son, spn-B, Vps13, CG5886, slim, Rbfox1, CG2712, CG7382, CG1602, prd1, Mfe2, otp, CG5776, CG7966, Dic4, Polr1F, CG43155, Spn55B, Mitofilin,
Aatf, Phae1, CG10863, Wnt5, toc, PGAP1, lncRNA:CR44930, GstS1, Leash, CG14971, htk, Gclm, MsR1, red, Pdp, mir-ban, Sp7, CG3776, cwo, CG3500, ics, CG34033, Pgk, lncRNA:iab8, ssh,
tkv, Df31, CG2852, asRNA:CR45865, CG43246, CG9328, GlyRS, CG18262, CG13077, Rh5, CG8086, CtsB, cv-d, CG12206, lncRNA:CR46249, Adk3, glob1, Brca2, tRNA:Met-CAT-1-4, aus, CG12769, Hsp23, HBS1, spz3, srl,
CG11034, Usp47, moody, His3.3A, CG43742, px, ClC-b, CG6321, snoRNA:Or-aca2, Mtp, ave, CG5399, bru2, Tango2, Z600, CG9062, Mur89F, Desat1, tRNA:Gln-CTG-2-2, emc, MED25, Nasp, bocks, simj, CG15717,
velo, CG7544, Tom70, CCT8, RpL28, alc, mRpS17, mib2, Pino, PolE1, Taz, fh, ben, CG7963, asRNA:CR45874, snoRNA:Or-CD8, ey, Dark, CG2003, CG32772, CG13024, snoRNA:Psi28S-1175a, Jupiter, snoRNA:Me18S-A1576, aos,
lncRNA:CR44679, lncRNA:CR45297, ATPsynbeta, tRNA:Arg-TCG-2-3, B52, CalpA, GrlHz, Ttc19, sns, Srp14, Chsy, CG5098, CG3788, CG3589, lncRNA:CR45438, snoRNA:CG32479-a, eIF4A, tRNA:Ile-AAT-1-7, wrm2, dpr1, CG32436, tRNA:Pro-AGG-1-2, Rab7, CG18659, Hil,
asRNA:CR45341, rumi, polybromo, CG18259, CG42524, srp, Cph, Irbp18, RagC-D, CG8043, Sans, l(1)G0289, Pitslre, CG10898, lic, CG45069, sky, CG7523, CG6983, CG4042, CG2938, mask, NijA, CG11456, CG42374,
lncRNA:CR44172, FBgn0082953, lncRNA:CR44458, Hsc70-4, MRP, Klp10A, CG6923, vkg, spin, lncRNA:CR45266, Cda4, Bcat, Ns4, tRNA:Gly-GCC-2-1, CG1785, CG5828, asRNA:CR43257, CG31220, CG7551, CG7369, CG18622, Prim2, CG4267, CG12237, tRNA:Thr-TGT-2-1,
Nrt, CG5498, Rm62, Vta1, RpL24-like, FBgn0267727, Ir85a, ScsbetaA, Nelf-A, inc, Ntmt, Herp, nocte, skd, snoRNA:Or-aca4, CG1486, asRNA:CR46263, lncRNA:CR44339, Moca-cyp, Hip14, tRNA:Ile-AAT-1-6, Apl, SPH93, CG11362, CG5835,
Ac76E, alph, CG15019, CG32022, CG6928, FBgn0266452, CG16799, Tspo, pnt, Cdc50, Mapmodulin, l(3)07882, CG12768, Galphai, Osi24, Hsp110, l(2)gd1, CG7744, TrxT, CG2116, CG6428, Asx, CG8249, bip1, e(r),
CG6126, tRNA:Ser-GCT-2-4, rictor, tRNA:Trp-CCA-2-3, Prp39, lncRNA:CR43704, sli, frc, CG17068, lncRNA:CR45936, SLO2, MsR2, mir-4962, CG8323, lncRNA:CR44985, CG3770, asRNA:CR46033, lncRNA:CR34047, JMJD7, rib, retm, lncRNA:CR30055, tRNA:Asn-GTT-1-6, larp, sens-2,
Hr3, wor, Ubc4, Adf1, snoRNA:Psi28S-2179, lncRNA:CR45321, RagA-B, CG42674, Ubr3, CG13894, IntS4, slmo, Mau2, CG42709, lbk, Orct2, CR43240, CG13101, CG42307, Acbp1, CG31637, Meltrin, ND-PDSW, lncRNA:CR45670, Grl62c,
peng, snoRNA:Psi18S-1377a, ZnT63C, snoRNA:Me28S-U3344a, mRpL32, CG7130, CG15404, CG8814, Lis-1, rn, CG44088, caly, Ptx1, RecQ5, mir-2493, snoRNA:hts-a, msl-2, Sumo, COX6B, FBgn0267912, CG4598, eIF2Bdelta, EndoA, rtv, gcm2,
CG12128, CG3847, lncRNA:CR43808, CG14830, CG5510, tio, H2.0, Nup44A, Notum, RhoGAP93B, CG7991, Egfr, CCT4, CG8620, CG2906, lncRNA:CR45939, lncRNA:CR43882, salm, ltl, ctp, THG, tey, CG5509, Rab32, cyr,
l(3)L1231, CG42568, phyl, CG17211, Zdhhc8, CG14434, Nin, GstE13, snoRNA:M, Naus, Nep2, Nop17l, norpA, mi, Tsp42Ed, tbc, CG31445, Tsp5D, CG3698, tara, CG15628, PGRP-LC, vih, asRNA:CR45712, CG7884,
CG45099, ex, CG8128, CG1824, wac, bun, SNF4Agamma, CG12895, Ubc10, RpS19b, tsl, sqd, CG8173, FBgn0264751, Ubc84D, CG7985, COX8, Pex6, CG12010, da, CG31678, Acox3, CG17726, par-6, snoRNA:Me18S-C1831,
CG12535, lncRNA:CR45400, dah, CG13344, rho, GLaz, MFS10, lncRNA:CR46257, CG30460, asRNA:CR45895, CG12991, verm, CG9691, Dfd, Scamp, ATPsynC, Rab1, Axud1, CG14223, Meics, Lsp1gamma, yellow-b, CG8728, Pka-R1, Actbeta,
CG34132, Nf-YB, CG3909, CG12075, fs(1)N, Vsx1, rux, lectin-22C, CG32638, Nf-YC, ss, Adhr, mago, CG4360, fz3, Imp, CG43739, eya, mor, CG31650, CG16787, snoRNA:Psi18S-176, asRNA:CR43465, fal, GNBP3,
Naa30A, dmt, lncRNA:CR45659, asRNA:CR44019, CG3223, lncRNA:CR44206, CG43062, prod, mir-305, Cbl, cg, Rok, Stat92E, CG44838, CG1532, CR15345, CG43980, lncRNA:CR43144, GIIIspla2, FBgn0031842, svp, lncRNA:CR45424, CG1271, CG15533, Acadvl,
stg, PpN58A, CG17625, Gmap, FoxP, Ctu2, snoRNA:Psi18S-301, FBgn0266441, Pcyt1, lncRNA:CR44732, FBgn0259704, COX7AL2, Msp300, Nubp2, pasi1, CG4615, gsb, lncRNA:CR44748, Pka-C1, mir-219, lncRNA:CR44733, Snx3, Acsl, lncRNA:CR43644, HDAC1,
elfless, p130CAS, CycC, Cad99C, Fer2LCH, kel, CG7656, Mvl, SdhA, CG32407, lncRNA:mimi, Naxe, CG1105, ida, ovo, Pepck2, Klp98A, Socs16D, gig, lncRNA:CR45632, lncRNA:CR45962, lncRNA:CR46499, CG11839, ds, Pex11c,
CG31279, CG4733, pio, Nup98-96, dgt2, CG1628, CG13084, orion, CG12391, mTerf3, CG6966, Fam92, Mdh2, FBgn0265988, Dbct, CG7149, lncRNA:CR33938, Pih1D1, nerfin-2, Ythdc1, hang, PolA2, E(spl)malpha-BFM, Fim, CG13192,
Sik3, Ski6, dikar, CG43736, CG10301, beat-Vc, Osi14, tRNA:Pro-TGG-1-5, Cpr49Ah, H, Vajk2, CycG, CG2006, Doa, Cht6, CG4822, snoRNA:Me28S-U2134b, CG34193, CG8841, Ir68a, Taf8, boi, lncRNA:CR44299, CG33303, snoRNA:CG32479-b,
CG31140, TM4SF, Gip, mod(mdg4), NLaz, Tsp42Ef, cl, mir-4978, CG10600, CG34117, ttv, tal-1A, mys, shep, CG14402, CG8854, sba, CG33523, CG18404, Apoltp, vn, CG2004, tRNA:Asn-GTT-1-7, Syx1A, tRNA:Lys-CTT-1-4,
BNIP3, Cog4, CG13272, tRNA:Lys-CTT-1-11, CG15130, asRNA:CR43463, tRNA:Leu-CAA-1-1, COX7C, Lar, lncRNA:CR45375, mir-14, stai, Hem, Strip, CG6012, CG14562, Sur, Tsp74F, CG43188, lmgA, fl(2)d, asRNA:CR43926, Pdfr, Fkbp14, ImpE2,
Ltn1, snoRNA:Me28S-G2173, Fibp, CG9427, lncRNA:CR44294, ras, CG10555, spoon, Ent2, PpD3, Gem4b, CG9586, Kank, Rabex-5, FBgn0263740, lncRNA:CR45217, Polr2J, Rat1, mthl14, Gga, Idgf4, mfrn, lncRNA:CR44994, CG7166, CG45085,
CG17078, CG11109, CG42556, lncRNA:CR46000, CG8187, GstE12, Mrm2, ATP7, Ns1, Cul5, CG8289, Ir48c, CG9281, Mco1, Fbl6, lncRNA:CR45820, asRNA:CR45907, lncRNA:CR32111, cad, Rnp4F, CG1927, CG8132, Sxl, Pp1-87B, beta-Man,
CG8765, Ant2, asRNA:CR43426, Non1, kermit, SmB, Scgbeta, asRNA:CR44653, Nprl2, lncRNA:CR45559, ETHR, mRpL52, HIP, Dad, sti, CG1575, asRNA:CR42860, lncRNA:CR44274, CG12106, CG7745, CG5746, Pex13, mmy, lncRNA:CR44727, CG31038,
ckn, Miga, lncRNA:CR44209, N, RNASEK, rngo, CG6891, Zn72D, senju, beta4GalNAcTA, Snx17, mts, FBgn0010812, RpL8, asRNA:CR43243, pyr, CG13032, RapGAP1, Elp2, MTPAP, asRNA:CR17025, rk, crm, CG6984, snoRNA:Psi18S-110,
homer, CG14024, CG5953, atl, ImpL1, dpy, rudhira, asRNA:CR44987, Kap-alpha3, plu, TTLL4B, Unc-115a, lncRNA:CR45018, Nt5c, CG43850, asRNA:CR45396, Tak1, CG8312, FBgn0035416, ca, lncRNA:CR43907, ND-30, l(2)SH0834, Hakai, CG11986,
vsg, Wdr33, CG7156, MED20, CG14073, CG12814, Shark, Non2, Drgx, CG8230, dgt3, tRNA:Asn-GTT-1-4, asRNA:CR45802, CG1598, Tango11, FucTA, Lim1, CG14567, CG42784, tra, CG5916, spdo, GC1, CG11593, CG43051,
fend, CG10949, smal, apt, CG13631, CG4839, ND-SGDH, mTTF, Ndfip, CG4374, lncRNA:CR43686, fwd, CG4666, CkIIalpha-i1, CG31960, CG33169, dgo, Poxn, snky, CG8036, Arp3, CG4914, CG9205, CG15365, asRNA:CR45611,
Mdr49, Tina-1, MED7, lncRNA:CR43150, Tango14, beag, CG6153, CG17816, CG3764, CG11122, CG6023, ihog, CG1578, FBgn0037010, Nup93-1, CG3902, CG42837, sdt, mir-1011, Efr, mei-W68, Eip74EF, Mov10, snoRNA:Psi28S-1175b, lncRNA:CR42794,
tRNA:Thr-TGT-2-3, CG4496, SsRbeta, Hers, SelG, Cka, CG2218, SMSr, Grasp65, lncRNA:CR45993, Rcd4, RpL26, vri, snoRNA:Or-CD10, CG17672, NKAIN, CG43779, rau, dati, lncRNA:CR44034, CG10570, ATPsyndelta, regucalcin, Pak, dco,
Cyt-b5, nudE, PXo, CG13893, Sema2b, RpL4, snoRNA:SC35-b, Megf8, Tao, PEK, Mnr, nsl1, CG6770, tw, CG33090, CR33317, CG12964, CCT2, tRNA:iMet-CAT-1-2, Pfk, lncRNA:CR43498, Rim2, CG13676, Uba4, Blos4,
CG11656, CG7920, CG18213, lncRNA:CR46198, HmgD, gprs, C15, Cen, Tgt, ph-d, Rac2, CG7694, Cpr, lncRNA:CR44596, Chrac-16, Akt, Zip48C, Phs, Dh31-R, lncRNA:CR45721, Cyp9c1, Hmbs, snoRNA:Psi28S-2996, Inos, tweek,
tai, CG15117, Cap-H2, snoRNA:Psi28S-3308, fd102C, rdgB, CG4291, Papss, Dek, CG15739, D19B, snoRNA:Me28S-A1322, Stt3B, Su(var)2-HP2, CG9166, lawc, CG6574, Rab8, CG10660, RpL24, CG10738, Cat, CG17712, snRNA:U6:96Ab, lncRNA:CR45609,
CG16721, CG32679, ImpL2, CG13654, Gprk2, CG12017, hiw, Tmhs, CG6006, Ald1, Gk1, CG13698, ptc, Zmynd10, yellow-c, CG42615, HnRNP-K, lncRNA:CR46085, CG42795, Prestin, CG16972, in, lace, Obp28a, CG5913,
raw, Hexo2, CG7879, CG9265, CG10348, galectin, tud, Mccc1, CG33331, sktl, chn, IntS12, CAHbeta, ssp3, dmGlut, Eglp4, CG2614, Cpes, CG11597, lncRNA:CR32582, asrij, pros, lncRNA:CR45465, Tasp1, Pp2B-14D,
robo2, CCHa2, CG10428, Alas, mRpS11, betaCOP, cue, Slu7, REPTOR-BP, P5CDh1, CG8414, Btnd, cora, Ttd14, crol, Adss, CG9331, CG34430, tup, Hrb87F, tRNA:Ala-AGC-2-2, Ubc6, omd, Tgi, Pgant1,
RpL32, CG6912, RIOK2, ph-p, CG8834, Eip75B, CG7582, CG7737, Mcr, CG45087, CG10383, Art8, CG6357, lncRNA:CR43837, CG34376, CG1440, Fit1, CG6431, Naa20B, bib, mrt, Mpp6, Itpr, fwe, SC35,
ITP, CG3097, CG12301, mio, porin, Mob2, OdsH, nst, lncRNA:CR44993, CG7943, FAM21, mthl1, Kr-h1, tRNA:Ile-AAT-1-4, CG3961, CG2818, CG8673, CG11964, CG34057, pygo, bel, SelR, Eogt, CG6959, lncRNA:CR44814,
Akap200, asRNA:CR45008, Hrd3, Wnt4, CG18528, CG42673, Vajk3, alpha-Est10, Nrg, eEF1beta, CG6426, asRNA:CR44368, Alg13, ct, CG4036, nrv1, CG32829, RpS5a, otk2, CG16798, Nurf-38, sbm, CG30414, pea, Serinc,
CG1998, CG3735, Ptpmeg2, Swip-1, noi, CG6421, HmgZ, CG4502, CG6294, Caf1-180, Nup153, CG16903, CG5191, r2d2, CG3829, Ubi-p5E, fw, lncRNA:CR32218, Rhau, ACXA, Cirl, Mat89Ba, Sec61alpha, CG9411, wrm1,
GCS2beta, Cyp6a20, Coq4, Dis3l2, CG5087, Argp, hob, Lamtor2, asRNA:CR43481, Pp1alpha-96A, Sgf11, CG3815, lncRNA:CR44723, CG15498, subdued, bbg, Arfip, lolal, lncRNA:CR45172, CG15362, GlcAT-S, MKP-4, mtt, CG43638, CG13082,
CG34458, tRNA:Ser-GCT-2-5, FBgn0028974, Pex19, Snoo, CG6675, CG33695, mthl10, unc-5, exex, sll, CG32537, asf1, P58IPK, CG42507, CG3008, CG12213, H15, sncRNA:CR43603, Best2, mirr, Timp, grsm, dbr, lncRNA:CR44335,
CG34370, Acp32CD, kibra, CG10527, mrj, Kal1, glu, CG11596, asRNA:CR44375, Ddr, asRNA:CR45135, Syt4, Glos, unc, CG33298, Spt5, DnaJ-H, CG10936, Spps, blot, lncRNA:CR45459, mir-13a, mbc, DPCoAC, CG14647,
qless, Tdrd3, aralar1, CG7675, lncRNA:CR43493, vib, Abp1, wdp, Amph, lbe, CG33939, CG4238, CCT5, lncRNA:CR44593, CG1896, GABA-B-R3, NimA, dac, wda, CG14860, His4r, dia, COX7CL, CG45092, Atg3,
Nep7, Ugt49C1, Ets21C, CG32647, Rpt4, Socs36E, mia, ATP8A, CrebA, Taf1, CG5174, SREBP, Ssk, CG30389, vig2, Hr78, ubl, tsh, Spp, CG14767, asRNA:CR43889, Bacc, enc, pdm3, alpha-Est9,
CG10948, CG5646, Neb-cGP, lin, FeCH, snoRNA:Me28S-G3081a, CG17327, gcm, T48, zf30C, Fili, Elo68alpha, CG7029, aux, unpg, Gbs-70E, msps, CG8314, Tip60, CG44812, MBD-like, Doc2, snRNA:U6:96Aa, Su(Ste):CR42430, CstF64,
Ahcy, snoRNA:U49:66Da, tRNA:Glu-CTC-3-6, CG13339, scrib, Srp54k, lncRNA:CR45363, ATPsyngamma, cv-2, M6, pins, Pvf2, RpS11, lncRNA:CR44316, CG32075, osk, NitFhit, Cda5, Polr2A, Not1, blp, Cdep, tRNA:Gly-GCC-1-12, CG14610, rpr,
Atg18a, reb, tRNA:iMet-CAT-1-5, PolD1, RpL17, fry, CG6785, rost, CG13603, CG17574, CG9689, Pura, CG17110, D12, sNPF, tRNA:Leu-CAA-2-1, pAbp, snoRNA:Me18S-C419, mRpS6, RpS14b, CG8526, Sirt2, cpo, snoRNA:SC35-a, Nak,
Eip63E, croc, CG42371, Nulp1, RpS2, RhoGDI, NKCC, Tsp, disco-r, CG13204, CG8531, mus312, RpS26, CG33766, CG2641, run, tRNA:Ala-AGC-2-7, lncRNA:CR45233, CG10510, DJ-1alpha, Dsp1, CG10803, ASPP, scaf, lncRNA:CR46015,
lncRNA:CR45463, RpS20, MESR4, Dref, CG7394, Noa36, eIF3b, salr, CG10211, CG15097, gsb-n, eff, Hsp68, CG17362, CG7148, Zasp52, Uba1, Uch-L5, snoRNA:Psi28S-1135a, CG11523, CG12702, ng1, tutl, hppy, Hel89B,
CG5674, SuUR, E2f2, CG14186, CG46319, lncRNA:CR45229, CG11498, Eno, lncRNA:CR45755, CG5757, heix, mir-4957, SLIRP2, msl-1, Gadd45, CG2691, Ntf-2r, CG13895, lncRNA:CR46057, CG44836, mim, snoRNA:Psi28S-2562, levy, ab, CG2924,
CG5214, CG6055, CG33493, ATPsynF, Tim17a1, sqz, CG43861, Rcd1, CG12974, CG17249, CG15638, CD98hc, Srp19, CG8563, PolH, papi, CG31321, Gr21a, asRNA:CR44969, osa, CG4278, dsx, Gbp2, Grl36a, Tpi,
gdl-ORF39, CG6583, lncRNA:CR44129, Ip6k, lz, Schip1, lncRNA:CR44276, corto, CG10005, CG5555, Targ1, Ptp61F, asRNA:CR45121, xit, mfr, CG3397, Gfat2, CG13045, CG42561, lncRNA:CR44222, CG13955, Gdi, Eip78C, sd, pwn,
lncRNA:CR45997, pic, CycB3, Smyd4-3, CG8483, kn, mey, ball, eas, CG17896, CG5861, Tpst, Nadk1a, akirin, lncRNA:CR45298, U2af38, CG11686, scny, Rif1, her, lncRNA:CR45595, CG9784, FBgn0086080, Mvk, AdipoR,
Tti1, NK7.1, jing, lncRNA:CR44556, sncRNA:157, Rad1, ths, Spec2, grn, Atg18b, dpn, noc, Tsp96F, CG13875, amrt, CG33509, CG13920, cpa, Iru, Polr2F, upd1, FBgn0036660, CG14710, CG44242, CG43732,
Bub1, cu, CG4022, lncRNA:CR46032, byn, CG34398, wrd, CG43725, Atox1, Sc2, grp, CG30122, Spt6, sordd1, Nuak, tHMG1, brat, Hr51, pit, Lrrk, Fkbp39, Rae1, Teh2, blow, CG32486,
Syx16, tRNA:Ser-AGA-2-4, tRNA:Gln-CTG-2-3, Lrch, CG34164, tRNA:Leu-CAG-1-2, lncRNA:CR44742, Con, CG1632, FASN1, beta'COP, mRpL2, rnh1, Arc2, beat-IIIc, ATPsynG, comm, Ror, CG8319, form3, snoRNA:Psi28S-2949, tun, Men-b, Usp12-46, Ocrl,
CtsL1, Jasper, LPCAT, CG13690, asRNA:CR46145, Paf-AHalpha, CG11426, lncRNA:CR44334, LanB1, CLIP-190, EndoGI, ttm50, tral, kon, snoRNA:Dek-a, wnd, lncRNA:CR44445, BORCS5, Tsen34, CG11700, Rlb1, PIG-B, lncRNA:CR13130, Cad87A, eIF3h,
Epg5, mRF1, CG4627, alphaSnap, Cnx99A, Nost, Jhbp4, Ube4B, FBgn0259822, Trf4-1, Lsm12a, sima, Dus2, Smg6, CG8066, Tailor, Mfap1, AMPKalpha, CG4041, stan, CG6216, CG2921, Elovl7, CG17207, CG16786,
CG12112, tRNA:Leu-TAG-1-1, CG32262, Spn100A, Kat60, RpL37-1, stv, Slc45-1, CG32354, CG33635, egr, sni, FBgn0263755, CG5116, asRNA:CR45924, CG11414, Capr, Fas2, Aprt, Brd7-9, RpS13, Cds, CG12316, Wdr37, Hex-A,
CG4119, Cad86C, bin3, CG32147, Obp56f, Cyp4ac1, Su(Ste):CR45796, Elk, promL, CG13807, lncRNA:CR45284, CG15414, mnd, Srp9, Gli, gukh, Trp1, CG9018, CG6707, Tektin-C, qjt, CG3407, Cdc27, Syp, lncRNA:CR43648,
Med, Nup43, CG31381, asRNA:CR45549, ome, CG7968, CG10098, tRNA:Ala-AGC-2-6, Miro, MEP-1, CG7518, CG2698, how, raskol, asRNA:CR45397, woc, AdamTS-B, asRNA:CR45481, Mkp3, Pkc53E, IRSp53, CCT6, Myo10A, Piezo, CG4970,
Blos2, robo1, FBgn0030737, CG11145, CG1607, CG6465, CG9175, lncRNA:CR44749, st, tRNA:Pro-CGG-2-3, Asap, Kpc2, Cont, FBgn0015393, Trmt6, asRNA:CR43891, CG7896, sotv, CG14478, CG42694, CG9626, Hsp26, E(spl)mbeta-HLH, Pat1, eIF2beta,
smg, sut1, FBgn0033359, SNRPG, wmd, CG15449, lncRNA:CR42874, bol, CG1299, lncRNA:CR46090, PRL-1, asRNA:CR45909, Kdm5, mspo, lncRNA:CR44933, RNaseMRP:RNA, nuf, tRNA:Gly-GCC-1-13, Mcm6, Rtca, CG4928, CG5217, Crtc, Daxx, CG42268,
tRNA:Val-AAC-2-1, Rsod, CG8788, daed, snoRNA:lola-b, Su(P), S, Sh3beta, CG11089, CG5577, CG31287, CG13901, mir-954, asRNA:CR45868, EMC6, Mpcp2, snoRNA:lola-c, CG45086, tko, stl, CG10512, snoRNA:Psi28S-1232, Psi, CG11905, ArgRS-m,
CG15822, lncRNA:CR44999, CG3376, Rph, pnr, CG11771, AspRS, MAN1, CG4362, Mnn1, cic, Srg3, Sdr, lncRNA:CR44307, Dtg, pk, asRNA:CR45612, CG34348, Su(z)2, Tango5, Spindly, Mettl4, milt, RfC38, CG17778,
CG10466, Abl, koi, pigs, nyo, eIF3k, CG7215, CG30037, Gycalpha99B, Pus10, snoRNA:Me28S-G3253, CG9795, Phk-3, tRNA:Arg-ACG-1-1, CG15435, CG11247, Pez, prage, lab, east, ast, CG14322, CG32447, CheB38a, lncRNA:CR44977,
sfl, nahoda, CG9030, ato, Snx16, Usp7, sei, CG14757, Pfdn6, CG33203, mod, CG15269, Ssdp, CG11438, tRNA:Glu-CTC-3-7, RYBP, CG43954, CG5235, SH3PX1, lncRNA:CR45378, Zip89B, Ir52a, Usp32, dUTPase, Cpr72Ea,
CG12290, CG17202, CG6191, pigeon, eIF3g1, CG3386, Gagr, CG32817, ems, CG46310, lncRNA:CR43685, Men, caup, br, kkv, path, lncRNA:CR45998, tRNA:Met-CAT-1-1, CG33995, CG34355, CG6044, Ifrd1, CG1622, Taf13, lncRNA:CR43651,
CG9344, CG3862, Atg2, CG13096, tRNA:Ile-AAT-1-1, MP1, RpS16, botv, sano, Sac1, otk, Ubc2, snoRNA:Psi28S-1135b, SmE, CadN, serp, RyR, slv, Gpat4, hry, RpL13A, rst, lncRNA:CR44196, lncRNA:CR45425, Fmo-2,
GluProRS, CG7173, CG31141, mir-303, escl, CG10375, CG31729, Hdc, asRNA:CR45738, Ero1L, CG8642, Veneno, PIG-Z, elgi, sgl, lncRNA:CR45638, Sym, Cyt-c-d, pyd, danr, lncRNA:CR45901, LysRS, Sfp26Ad, FBgn0086047, Tlk,
heca, snoRNA:Psi28S-2566, CG32313, CG6073, fliI, zetaCOP, CG4972, Uhg1, RpS18, CR10102, Pus1, CG6280, Pp2A-29B, pr, CG1103, Ddrgk1, asRNA:CR44429, CG4702, CG31635, RpS29, PAN2, MFS15, Kmn2, CG12054, Ccdc39,
HINT1, wapl, mRpS29, fax, CG34150, MED6, Chchd2, chico, FBgn0026370, XNP, CG30289, CG8298, CG3769, CG14764, alpha-Man-Ia, FBgn0028336, LRR, CG7484, CG16758, CG31145, CG12299, snoRNA:Or-CD11b, RpL14, kni, CG44286,
chk, edl, CG10347, rdgBbeta, ari-1, Bicra, Mps1, CG31344, corn, Elp6, TfIIB, CG34012, Baldspot, dap, tRNA:Met-CAT-2-1, Arc1, Plc21C, snoRNA:Psi28S-2444, Snmp2, Alr, CG5715, Vps2, CG8243, mir-4987, CG14629,
tRNA:Asp-GTC-1-5, Arl1, achi, CG31710, CG43759, eIF2Bepsilon, Tie, CG42741, FBgn0260441, kud, CG6424, fs(1)h, CG10680, CG32576, acs, CG15905, pim, CG17271, snoRNA:Me28S-A982a, THADA, CG13609, snRNA:U11, Mef2, ple, Tapdelta,
CG14505, unc-119, CG7542, Sin3A, Pi3K21B, tacc, Jheh1, FBgn0038035, RpS23, alpha-Est1, PLCXD, CG33062, CG14072, lncRNA:CR44032, CG44000, CG6761, lncRNA:CR45401, nub, lncRNA:CR45433, CR42842, snoRNA:Or-CD11c, lncRNA:CR44805, mRpL1, G9a, Atg6,
Nnk, Trf2, sas, CG42495, Rrp5, CG14960, CG13926, CG14043, Optix, Gpdh1, CG5446, CG10343, glo, Ten-a, CG17646, cort, CG3038, Cf2, CG8777, CG7430, lncRNA:CR45183, Sod3, FBgn0086077, CG42488, foxo,
lncRNA:CR44522, Gs1, CG6333, CG12708, fs(1)Yb, tRNA:Phe-GAA-1-8, MESK2, osp, Tsp42Ee, CG32301, CG14107, RpL7-like, Kr-h2, CG7987, wuho, Isha, nolo, cyst, lncRNA:CR43626, CG34316, Pym, l(3)neo38, pippin, CG5126, mRpS21,
eIF3f1, E5, RpL7, CG9752, l(3)04053, CG8441, CG6454, lncRNA:CR44772, lncRNA:CR44917, snoRNA:Psi28S-3405a, CG14036, CG14406, EMRE, esc, CG2126, Srp54, eIF2A, mir-9381, CG33792, CG8180, CG5466, CG4927, CG13560, Gtpx, tRNA:Cys-GCA-1-4,
Ibf1, WASp, Cip4, Cdk1, asRNA:CR45108, CG3732, Sfxn1-3, Gdh, asRNA:CR45134, Drat, PGRP-LF, ACXD, sala, CG13380, eg, GstT3, SCAR, Prtl99C, kis, CG32982, Atat, tRNA:Arg-ACG-1-4, dome, tRNA:Ala-CGC-1-2, Hsp27,
CG43191, Grip71, eIF5B, CG2909, sprt, bves, Usp30, tRNA:Ile-AAT-1-5, lncRNA:CR45637, Flad1, CG5043, Dhc36C, Caper, CG6040, mei-S332, LanA, Rx, lncRNA:CR45602, asRNA:CR45889, dy, Invadolysin, CG6511, Trxr1, CG13806, CG17754,
rad50, lost, tRNA:Pro-AGG-1-4, stet, Bulli, Prps, Alp12, CR44003, CG30120, spri, FBgn0284250, CG9259, CG34015, Ube3a, ChLD3, CG9518, lncRNA:CR45552, CG17839, Chrac-14, FBgn0264816, CG3880, CG15747, CG10939, CG33144, CG32500,
ec, CG5946, Naa80, lncRNA:CR45148, CG2017, Ntan1, ppk29, dan, Ect3, lncRNA:CR44718, CG17568, snoRNA:Me28S-C3351, Reck, Spn28Dc, trbl, CG15771, Aldh-III, asRNA:CR45143, brk, CG33229, Coq9, RpS4, CG14662, Vml, CG6118,
Galk, GEFmeso, Fancm, mir-4980, jagn, CG42531, wun2, Nf-YA, asRNA:CR44095, pre-mod(mdg4)-N, CG6094, HIPP1, Nup35, lncRNA:CR45937, SoxN, Or43b, lncRNA:CR44586, RluA-1, lncRNA:CR45118, Mhcl, fru, CG3408, EcR, CG13784, CG6310,
dup, Sqor, nkd, Fuca, RpL35, CG43316, CG6013, CG14696, Fem-1, fok, CG12209, lncRNA:CR46098, toy, CG14339, CG31743, RpS25, CG32428, Ret, CG32037, asRNA:CR45822, ZnT41F, CG7201, asRNA:CR42871, Pomp, RpL9,
GlcAT-P, nesd, pes, Glut1, CG42750, CG43192, asRNA:CR44866, Mlh1, RpL11, CG9436, Vps4, Ctl2, CG7139, pch2, AMPdeam, Ac78C, Tsf2, FBgn0004364, CG3104, CG9410, Uhg4, CG9114, pzg, Rrp6, Rfx,
CG9630, fus, Idgf2, CG9171, SppL, Ufd1, CG6791, CG14502, CG11454, lncRNA:CR44587, Cht2, CG6788, SecS, Ih, Traf6, CG33170, CG6638, msn, ImpE3, l(1)G0320, fz, Gale, spir, hts, Pfrx,
cav, CG14326, CG9406, Mrp5, Duox, Cyp6a9, Ran, thoc7, Vps39, LysB, mRpS26, dpr16, CG8635, sgll, lncRNA:CR44784, Unc-76, lncRNA:CR44717, Nup37, FBgn0052226, g, Mad, Sps1, haf, CG3918, Mppe,
TP53INP, exp, CG32814, flw, und, CG5500, CheB93b, FBgn0266526, zpg, CIA30, CG3168, lncRNA:Hsromega, CG30379, Spt-I, imd, mRpS7, CG4199, CG7728, Mat1, Gem2, Apt1, RpL13, CG13373, CG7600, MFS14

Factor: lark
